Organism: Xenopus tropicalis
Source: Gene Ontology annotations
Aspect: cellular component
Evidence codes: IBA biological aspect of ancestor; IEA electronic annotation

Genes annotated directly (2):
- cep126 (centrosomal protein 126): located in, IEA | is active in, IBA
- dync2i1 (dynein 2 intermediate chain 1): colocalizes with, IBA

Genes annotated directly: is active in, IBA (9):
cfap144 cfap36 cfap418 dnali1 ift20 ift56 ift88 nphp3 spaca9

GO term: ciliary base
Area of the cilium (also called flagellum) where the basal body and the axoneme are anchored to the plasma membrane. The ciliary base encompasses the distal part of the basal body, transition fibers and transition zone and is structurally and functionally very distinct from the rest of the cilium. In this area proteins are sorted and filtered before entering the cilium, and many ciliary proteins localize specifically to this area.
Identifier: GO:0097546
Synonyms: cilial base; cilium base; flagellar base; flagellum base
Parent terms: is a cellular anatomical structure; part of cilium
